# chr1 26772633 26773725

Organism: Arabidopsis thaliana
Source: miEAA, miRBase Cluster precursor

microRNAs (2):
ath-MIR858a, ath-MIR858b
